Organism: Homo sapiens
Source: Harmonizome dataset WikiPathways Pathways 2024
Set type: pathway
Association: protein-pathway associations from curated pathways
Measurement: association by literature curation

Genes (14):
- PTDSS2 (phosphatidylserine synthase 2)
- PISD (phosphatidylserine decarboxylase)
- CHPT1 (choline phosphotransferase 1)
- CEPT1 (choline/ethanolamine phosphotransferase 1)
- CHKA (choline kinase alpha)
- ETNK1 (ethanolamine kinase 1)
- ETNK2 (ethanolamine kinase 2)
- PCYT1A (phosphate cytidylyltransferase 1A, choline)
- PCYT1B (phosphate cytidylyltransferase 1B, choline)
- CHKB (choline kinase beta)
- PTDSS1 (phosphatidylserine synthase 1)
- PCYT2 (phosphate cytidylyltransferase 2, ethanolamine)
- PEMT (phosphatidylethanolamine N-methyltransferase)
- SGPL1 (sphingosine-1-phosphate lyase 1)

Set: Kennedy pathway from sphingolipids
Link: https://www.wikipathways.org/pathways/WP3933.html
